# PMC6450463-Table 1.DOCX-0-Up-regulated Genes

Organism: Homo sapiens
Source: Enrichr library Rummagene signatures
Set type: gene sets mined from supplementary tables of open-access papers
Resource: https://rummagene.com/

Labelled up (46):
- FSCN1 (fascin actin-bundling protein 1)
- GMFG (glia maturation factor gamma)
- ITSN1 (intersectin 1)
- MRC1 (mannose receptor C-type 1)
- MKNK1 (MAPK interacting serine/threonine kinase 1)
- NRP1 (neuropilin 1)
- CCL5 (C-C motif chemokine ligand 5)
- SAR1A (secretion associated Ras related GTPase 1A)
- LDLR (low density lipoprotein receptor)
- SKAP2 (src kinase associated phosphoprotein 2)
- PSIP1 (PC4 and SRSF1 interacting protein 1)
- GGA1 (golgi associated, gamma adaptin ear containing, ARF binding protein 1)
- FCHO2 (FCH and mu domain containing endocytic adaptor 2)
- GALM (galactose mutarotase)
- BRD3 (bromodomain containing 3)
- RARA (retinoic acid receptor alpha)
- TRADD (TNFRSF1A associated via death domain)
- AP2S1 (adaptor related protein complex 2 subunit sigma 1)
- ANXA6 (annexin A6)
- FAS (Fas cell surface death receptor)
- SAR1B (secretion associated Ras related GTPase 1B)
- LAG3 (lymphocyte activating 3)
- ICAM1 (intercellular adhesion molecule 1)
- BPTF (bromodomain PHD finger transcription factor)
- DAPP1 (dual adaptor of phosphotyrosine and 3-phosphoinositides 1)
- MAST4 (microtubule associated serine/threonine kinase family member 4)
- SOCS3 (suppressor of cytokine signaling 3)
- VRK2 (VRK serine/threonine kinase 2)
- RIGI (RNA sensor RIG-I)
- IL12B (interleukin 12B)
- IRS2 (insulin receptor substrate 2)
- HGF (hepatocyte growth factor)
- CD4 (CD4 molecule)
- RAC2 (Rac family small GTPase 2)
- PRDX1 (peroxiredoxin 1)
- CBX1 (chromobox 1)
- RXRA (retinoid X receptor alpha)
- DDX5 (DEAD-box helicase 5)
- INHBA (inhibin subunit beta A)
- ALK (ALK receptor tyrosine kinase)
- EGR1 (early growth response 1)
- NUDT3 (nudix hydrolase 3)
- ETV6 (ETS variant transcription factor 6)
- IL18 (interleukin 18)
- SOCS2 (suppressor of cytokine signaling 2)
- ARL5A (ARF like GTPase 5A)

Study: PMC6450463
